Organism: Homo sapiens
Source: DISEASES (Jensen lab), knowledge channel; confidence from 1 to 5

Genes annotated directly (2):
- F13A1: confidence 5, MedlinePlus
- F13B: confidence 5, MedlinePlus

Term: factor XIII deficiency
A blood coagulation disease that is characterized by easy bleeding, has symptom prolonged umbilical cord bleeding, epistaxis, bleeding of the gums, menorrhagia, recurrent miscarriages, abnormal scar formation and wound healing, and hemarthrosis, and has material basis in autosomal recessive inheritance of mutation of the F13A1 or F13B gene, which encodes Factor XIII, formally known as fibrin stabilizing factor.
Identifier: DOID:2211
Synonyms: F13B-RELATED CONDITION; Factor XIII Deficiencies; factor XIII deficiency disease; hereditary factor XIII deficiency disease; Laki-Lorand factor deficiency
Parent terms: is a autosomal recessive disease; is a hemorrhagic disease; is a Inherited Blood Coagulation Disease; is a Coagulation Protein Disorders
